Organism: Homo sapiens
Source: Probes & Drugs

Targets (19):
- CDK1 (cyclin dependent kinase 1): biochemical pActivity 8.22; cellular pActivity 7.85
- CCNB3 (cyclin B3): biochemical pActivity 8.22
- MNAT1 (MNAT1 component of CDK activating kinase): cellular pActivity 5.8
- CDK2 (cyclin dependent kinase 2): inhibitor; biochemical pActivity 8.05
- CDK4 (cyclin dependent kinase 4): biochemical pActivity 7.64; cellular pActivity 6.65
- CDK5R1 (cyclin dependent kinase 5 regulatory subunit 1): cellular pActivity 6.59
- CDK5 (cyclin dependent kinase 5): cellular pActivity 6.59
- CCND2 (cyclin D2): biochemical pActivity 6.64
- CCNT1 (cyclin T1): cellular pActivity 5.75
- CCNB2 (cyclin B2): biochemical pActivity 8.22
- CCND1 (cyclin D1): biochemical pActivity 7.64; cellular pActivity 6.65
- CCNE1 (cyclin E1): biochemical pActivity 8.05
- CCND3 (cyclin D3): biochemical pActivity 6.64
- CCNE2 (cyclin E2): biochemical pActivity 8.05
- CCNH (cyclin H): cellular pActivity 5.8
- CDK9 (cyclin dependent kinase 9): cellular pActivity 5.75
- CCNA2 (cyclin A2): biochemical pActivity 7.15
- CCNB1 (cyclin B1): biochemical pActivity 8.22; cellular pActivity 7.85
- CDK7 (cyclin dependent kinase 7): cellular pActivity 5.8

Compound: BMS-265246
